cyclin D1-CDK4 complex
Macaca mulatta, Gene Ontology annotations

A protein complex consisting of cyclin D1 and cyclin-dependent kinase 4 (CDK4). Cyclins are characterized by periodicity in protein abundance throughout the cell cycle. Cyclin-dependent kinases represent a family of serine/threonine protein kinases that become active upon binding to a cyclin regulatory partner.

Identifier: GO:0097128
Parent terms: is a cyclin-dependent protein kinase holoenzyme complex
Aspect: cellular component
Evidence codes: IBA biological aspect of ancestor; IEA electronic annotation

Genes annotated directly (2):
- CCND1 (cyclin D1): part of, IEA
- CDK4 (cyclin dependent kinase 4): part of, IBA; IEA
